positive regulation of synapse assembly
Sus scrofa, Gene Ontology annotations

Any process that activates, maintains or increases the frequency, rate or extent of synapse assembly, the aggregation, arrangement and bonding together of a set of components to form a synapse.

Identifier: GO:0051965
Synonyms: positive regulation of synapse biogenesis; positive regulation of synaptogenesis; up regulation of synapse assembly; up-regulation of synapse assembly; upregulation of synapse assembly
Parent terms: is a positive regulation of nervous system development; is a regulation of synapse assembly; is a positive regulation of cell junction assembly
Regulates: positively regulates synapse assembly
Child terms with annotated genes: positive regulation of excitatory synapse assembly (3); positive regulation of inhibitory synapse assembly (2)
Aspect: biological process
Evidence codes: IBA biological aspect of ancestor; IEA electronic annotation; ISS sequence or structural similarity

Genes annotated directly (1):
- GHRL (ghrelin and obestatin prepropeptide): involved in, IBA; ISS

Genes annotated directly: involved in, IBA; IEA (4):
- LRRC4B (leucine rich repeat containing 4B)
- SLITRK2 (SLIT and NTRK like family member 2)
- SRPX2 (sushi repeat containing protein X-linked 2)
- SYNDIG1 (synapse differentiation inducing 1)

Genes annotated directly: involved in, IEA (10):
CUX2 EPHB1 IL1RAP GPRASP3 EFNA5 EPHB2 GRID2 DLG5 EPHB3 WNT7A

Genes annotated directly: involved in, IBA (7):
- CLSTN2 (calsyntenin 2)
- CLSTN3 (calsyntenin 3)
- SLITRK1 (SLIT and NTRK like family member 1)
- SLITRK3 (SLIT and NTRK like family member 3)
- SLITRK4 (SLIT and NTRK like family member 4)
- SLITRK5 (SLIT and NTRK like family member 5)
- SLITRK6 (SLIT and NTRK like family member 6)

Further genes annotated to more specific terms (3):
SEMA4A, SEMA4D, VSTM5
